GO term: coronary vasculature morphogenesis
Species: Rattus norvegicus
Database: Gene Ontology annotations
Description: The process in which the anatomical structures of blood vessels of the heart are generated and organized. The blood vessel is the vasculature carrying blood.
Identifier: GO:0060977
Synonyms: cardiac blood vessel morphogenesis; cardiac vasculature morphogenesis; coronary blood vessel morphogenesis; heart blood vessel morphogenesis; heart vasculature morphogenesis
Parent terms: is a blood vessel morphogenesis; part of coronary vasculature development
Child terms with annotated genes: coronary vein morphogenesis (2); angiogenesis involved in coronary vascular morphogenesis (6); vasculogenesis involved in coronary vascular morphogenesis (5); coronary artery morphogenesis (8)
Aspect: biological process
Evidence codes: IEA electronic annotation; ISO sequence orthology

Genes annotated directly (4):
- Hey2 (hes-related family bHLH transcription factor with YRPW motif 2): acts upstream of or within, ISO
- Setd2 (SET domain containing 2, histone lysine methyltransferase): acts upstream of or within, ISO
- Sgcd (sarcoglycan, delta): acts upstream of or within, ISO
- Vegfa (vascular endothelial growth factor A): involved in, IEA

Further genes annotated to more specific terms (14):
Mir1 Arid2 Hand2 Tbx1 Nrp1 Notch1 Ace Tgfbr1 Pdgfrb Tgfbr3 Lrp2 Mir1a-1 Fgf2 Spred1
